# RGPD6

Organism: Homo sapiens
Source: miEAA, NPInter mature

microRNAs (21):
- hsa-miR-10b-3p
- hsa-miR-126-3p
- hsa-miR-1303
- hsa-miR-186-3p
- hsa-miR-205-3p
- hsa-miR-30a-3p
- hsa-miR-30b-3p
- hsa-miR-30c-1-3p
- hsa-miR-30d-3p
- hsa-miR-30e-3p
- hsa-miR-3200-3p
- hsa-miR-329-3p
- hsa-miR-362-3p
- hsa-miR-411-3p
- hsa-miR-424-3p
- hsa-miR-4256
- hsa-miR-551b-3p
- hsa-miR-556-3p
- hsa-miR-579-3p
- hsa-miR-603
- hsa-miR-624-3p
